Set: PMC7930333-Table 1.XLSX-Exp 3-5 Up-Regulated genes-Unnamed 1
Species: Homo sapiens
Database: Enrichr library Rummagene signatures
Study: PMC7930333
Set type: gene sets mined from supplementary tables of open-access papers
Resource: https://rummagene.com/

Labelled up (117):
ABAT ABCA6 ABCA8 ACKR3 ADGRD1 ANGPTL2 ANK2 ANKRD29 APOD AQP1 ARRDC4 ASPN ASS1 BEX4 C1S CCN4 CCN5 CDC42EP5 CDH10 CEBPD CEMIP CH25H COL11A1 COL12A1 COL15A1
COL8A1 CPE CSTA CTSO CYP1B1 DDIT4 DPP4 ECM2 EFEMP1 EPSTI1 FAM20A FAP FBLN1 FIBIN FMO1 FNDC1 FTH1 FUCA1 GABARAPL1 GABARAPL3 GALNT5 GASK1B GDF15 GSN HMCN1
HSPA4L HSPB3 IFIH1 IFIT1 IFIT1B IFIT2 IGDCC4 IL20RB IL6 IRAG1 ITGBL1 KCND2 LMCD1 LOXL4 LRRC32 LRRN4CL LUM LURAP1L MAN1C1 MGARP MKX MME MX1 MX2 NNMT
NUPR1 OSR2 PAPPA PDCD4 PDGFRL PDPN PLSCR4 PLXDC1 PNRC1 POSTN PPL PTX3 QPCT QPRT RASSF2 RCAN2 REV3L RGCC RRAD RSPO3 RUBCNL SELENOP SFRP2 SGCD SGIP1
SLC40A1 SLIT3 SPATA18 STAT1 STAT4 STC2 SULF1 SULF2 THBS1 THBS2 TMEM119 TMEM35A TNFRSF11B TUFT1 TXNIP ZMAT3 ZNF436
